Phenotype: decreased urine noradrenaline level
Species: Mus musculus
Database: Mouse Genome Informatics, Mammalian Phenotype annotations of single-gene genotypes
Description: a reduced amount of noradrenaline in the urine compared to the normal state
Identifier: MP:0030773
Synonyms: decreased urine norepinephrine level; reduced urine noradrenaline level; reduced urine norepinephrine level
Parent terms: is a decreased noradrenaline level; is a decreased urine catecholamine level

Genes whose perturbation gives this phenotype (1):
- Gnas (GNAS complex locus): Gnas<tm1Lsw>/Gnas<+> PMID:10712433
